# NANOGNB (NANOG neighbor homeobox)

Organism: Homo sapiens
Source: ChEA3 tissue library, all tissues
Content: genes co-expressed with the factor in samples of this tissue

Co-expressed genes (300):
ZNF562, MAN1A2P1, ASS1P5, GCNT2P1, RP11-747H7.1, CICP19, CDC42EP3P1, MMP20, RP11-1148O4.1, RP11-420J11.1, RP4-738P11.4, TMCC3, OFD1P17, TUBB8P1, VWC2, MARK2P8, CNGA1, PPP1R8P1, AC073135.8, CICP6, DUXAP1, AWAT1, RBM17P2, CKBP1, GABRA6,
RP11-298A10.1, COX4I1P1, RP11-641C17.4, CEP78, SGCD, ZNF969P, RP11-487I5.4, AC005758.1, OPN5, CTD-2012B7.1, RPS4XP21, FBXO47, SPHK2, SLC26A5, RP11-206P5.2, RP11-479F13.1, AC007679.4, SSX6P, RP1-102G20.4, ZSCAN22, CTD-3233P19.8, RP11-478H16.1, LGI1, RPS15AP36, PIWIL2,
ACER2, RP11-351O1.4, VAX1, R3HDM2P2, OVOL3, PRAMEF19, SDHDP6, TMPRSS7, RP11-570L14.1, CTD-2353N24.1, DUXA, AEN, RPS20P4, TNN, CFAP263, CCDC144A, TFAMP1, B3GNT5, ENPP7P14, PRAMEF18, MARVELD3, SLC9A7P1, ZFYVE19, MTCYBP21, NIM1K,
RIPPLY3, MRRF, RP11-345I18.4, FRRS1L, GDPD3, AP005901.1, PRAMEF17, RP11-346J10.2, RP11-88I21.1, TDRD5, SLCO5A1, CTD-2372A4.1, TPRX1, ZNF280A, IL5RA, CYP4F22, RP11-166J22.1, NR5A2, RP11-306K13.1, ARGFX, KHDC1L, ZSCAN5B, TVP23BP1, CTD-2649C14.1, SMPD4P1,
GAL3ST2, MYH16, ZNF280C, PRAMEF27, FOXR1, BIK, CDC27P1, RP11-61L23.2, VN1R7P, ADCY10P1, HTR5A, FAM151A, TMEM192, PPIAP32, RP11-141P6.1, PRAMEF20, AC139085.2, RPS23P5, BRDT, RP11-1212A22.7, ADAMTS20, SPATA45, KLF17, PKMP4, PRAMEF6,
ZSCAN4, FMO1, KHDC1P1, CTB-25J19.1, DPRX, METTL21A, ZNF780A, PLSCR5, ZNF723, RP11-554D14.4, C5orf63, ZNF735, AF111168.1, CMKLR2, RPS2P45, LYLDT1, PRAMEF15, TRIM60, VIT, NEBL, MGAT4D, NPIPB8, SNX31, PRR5-ARHGAP8, ZNF679,
PDCL3, TARDBPP1, RP11-456N14.6, ELMOD3, CDC27, CTD-2298J14.1, NOPCHAP1, ZC3H12B, TRIM61, PSPN, RP11-632K20.6, SLC22A20P, HSPE1P5, VTI1BP1, CDKL1, CHST6, DAGLB, PRAMEF4, MORN3, ZIM3, ZMYM5, PRAMEF25, CCDC60, RP11-365F18.3, NPIPB9,
TMEM213, TAT, HNRNPCL2, KLHL6, LTO1, RP11-927P21.12, DAOA, ZNF821, PRAMEF11, PATE1, RP1-232L22__B.1, CA5A, RP11-366M4.2, PRAMEF22, YAP1, RP11-257K9.8, SSX2B, FBXO24, LEUTX, NMNAT1, SLC25A16, PDE6A, RP11-455G16.1, XPNPEP3, FOXI3,
ZDHHC4P1, ZNF891, ZBTB8A, CFAP107, RP11-147I3.1, PRAMEF9, TCF23, RP11-101B14.1, MBD3L2, LRRD1, OXGR1, DPPA3P2, LRRC38, EFCAB3, RAET1E, HDGFL1, RP11-265D19.6, HEATR4, FAM241A, UBE2D3P2, ZNF506, ATP6V0A4, AC004813.1, PRAMEF5, RP11-24B13.2,
ZNF169, GSDMA, GFRA3, GINS3, ARHGEF39, ZNF620, TOGARAM2, ZNF627, CDC27P3, RP1-274L7.4, ZNF200, GRIK5, LRRC36, KHDC1, CEP19, C2CD3, TRIM53BP, HAUS6P2, SLC35G5, GEMIN6, MCF2L2, RP11-235D19.4, SHISA9, PKD1L1, MBD3L3,
TAS1R1, MTRF1, CCDC157, AC073333.1, ZNF527, ALG11, HNRNPCL1, SAG, PRAMEF14, ADCY8, OLA1P3, CCDC142, AC012454.4, DRC7, HCAR1, ZNF273, CNTNAP3, ADAD1, ZBTB8B, CRX, CFAP92, CABP4, AC009060.2, ALG10, LYPD4,
POLN, FUT2, SIAH1, DNAJC15, AC005251.3, CPN1, GIP, ZNF486, ZNF793, RP11-115M14.1, ZNF99, MYO15A, RP11-568K15.1, ZNF716, ATP1B3P1, GDAP1, SMAD4, YWHAQP5, ACBD7, MAP1LC3BP1, KPNA5, RPL7AP33, MYL10, AP4S1, RNF125
